# Pfaundler-Hurler Syndrome

Organism: Homo sapiens
Source: Enrichr library GeDiPNet 2023
Set type: genes associated with a disease
Resource: http://gedipnet.bicnirrh.res.in/

Genes (22):
- AGA (aspartylglucosaminidase)
- ARSB (arylsulfatase B)
- CTSA (cathepsin A)
- FGFR1 (fibroblast growth factor receptor 1)
- FUCA1 (alpha-L-fucosidase 1)
- GNE (glucosamine (UDP-N-acetyl)-2-epimerase/N-acetylmannosamine kinase)
- GNPTAB (N-acetylglucosamine-1-phosphate transferase subunits alpha and beta)
- GNPTG (N-acetylglucosamine-1-phosphate transferase subunit gamma)
- GNS (glucosamine (N-acetyl)-6-sulfatase)
- GUSB (glucuronidase beta)
- HGSNAT (heparan-alpha-glucosaminide N-acetyltransferase)
- IDS (iduronate 2-sulfatase)
- IDUA (alpha-L-iduronidase)
- KRAS (KRas proto-oncogene, GTPase)
- MAN2B1 (mannosidase alpha class 2B member 1)
- NAGLU (N-acetyl-alpha-glucosaminidase)
- NEU1 (neuraminidase 1)
- RINT1 (RAD50 interactor 1)
- SGSH (N-sulfoglucosamine sulfohydrolase)
- SLC26A1 (solute carrier family 26 member 1)
- SUMF1 (sulfatase modifying factor 1)
- VPS33A (VPS33A core subunit of CORVET and HOPS complexes)
